Organism: Homo sapiens
Source: miEAA, miRTarBase mature

microRNAs (81):
- hsa-miR-1827
- hsa-miR-3672
- hsa-miR-3614-5p
- hsa-miR-6499-3p
- hsa-miR-4768-3p
- hsa-miR-34b-3p
- hsa-miR-6771-5p
- hsa-miR-3190-5p
- hsa-miR-5186
- hsa-miR-548f-3p
- hsa-miR-658
- hsa-miR-6864-3p
- hsa-miR-4684-5p
- hsa-miR-6894-3p
- hsa-miR-340-3p
- hsa-miR-6746-5p
- hsa-miR-34a-3p
- hsa-miR-92a-3p
- hsa-miR-10a-5p
- hsa-miR-485-5p
- hsa-miR-2681-5p
- hsa-miR-4289
- hsa-miR-6849-3p
- hsa-miR-2467-3p
- hsa-miR-4752
- hsa-miR-4695-5p
- hsa-miR-5680
- hsa-miR-7847-3p
- hsa-miR-548ar-3p
- hsa-miR-6511a-5p
- hsa-miR-6801-3p
- hsa-miR-377-5p
- hsa-miR-548az-3p
- hsa-miR-8067
- hsa-miR-455-3p
- hsa-miR-3926
- hsa-miR-1910-3p
- hsa-miR-6512-5p
- hsa-miR-6884-5p
- hsa-miR-550b-2-5p
- hsa-miR-378a-5p
- hsa-miR-505-5p
- hsa-miR-8060
- hsa-miR-28-3p
- hsa-miR-4252
- hsa-miR-335-5p
- hsa-miR-3612
- hsa-miR-6833-5p
- hsa-miR-4649-3p
- hsa-miR-6771-3p
- hsa-miR-503-5p
- hsa-miR-5690
- hsa-miR-558
- hsa-miR-1227-3p
- hsa-miR-1247-3p
- hsa-miR-3929
- hsa-miR-548c-3p
- hsa-miR-665
- hsa-miR-4487
- hsa-miR-4257
- hsa-miR-6086
- hsa-miR-7160-5p
- hsa-miR-548a-3p
- hsa-miR-4478
- hsa-miR-548s
- hsa-miR-193b-3p
- hsa-miR-4786-5p
- hsa-miR-25-5p
- hsa-miR-5582-3p
- hsa-miR-6516-5p
- hsa-miR-4763-5p
- hsa-miR-6500-3p
- hsa-miR-6827-3p
- hsa-miR-769-5p
- hsa-miR-6508-5p
- hsa-miR-3160-3p
- hsa-miR-650
- hsa-miR-3675-3p
- hsa-miR-3613-3p
- hsa-miR-4722-5p
- hsa-miR-548e-3p

microRNA set: NT5DC3
